microRNA set: positive regulation of cellular response to macrophage colony-stimulating factor stimulus (GO:1903974)
Species: Rattus norvegicus
Database: miEAA, GO Annotations indirect mature

microRNAs (5):
- rno-miR-199a-5p
- rno-miR-344b-1-3p
- rno-miR-144-3p
- rno-miR-27a-3p
- rno-miR-181c-5p
